Organism: Homo sapiens
Source: Enrichr library Achilles fitness
Set type: genes whose shRNA knockdown changes the fitness of a cancer cell line more than in other lines
Resource: http://www.broadinstitute.org/achilles

Fitness increased (47):
ADI1 BCHE CAD CCT6A CELA1 CRYBB2 CSE1L CYP2R1 DDAH1 DDX21 EIF2B2 EIF2B3 EIF3E EIF5A EIF5AL1 EIF6 EXOSC1 EXOSC2 FIP1L1 FUBP1 HMGB1 LARS1 LILRA3 LIMD1 MTREX
NME6 NR4A3 OR51F2 OR52W1 PAQR5 PARP14 POP7 PRPF38B PSMA7 RNASE8 RNF40 RNPS1 SLC27A6 SLCO1B7 SNAPC1 TAOK1 TBX5 TCN2 TMEM9 TNK2 TUSC3 VTA1

Fitness decreased (65):
- MTHFD2 (methylenetetrahydrofolate dehydrogenase (NADP+ dependent) 2, methenyltetrahydrofolate cyclohydrolase)
- SSBP2 (single stranded DNA binding protein 2)
- PPP1R12A (protein phosphatase 1 regulatory subunit 12A)
- GFUS (GDP-L-fucose synthase)
- HSDL2 (hydroxysteroid dehydrogenase like 2)
- TRIM24 (tripartite motif containing 24)
- S100A4 (S100 calcium binding protein A4)
- PDCL (phosducin like)
- TP73 (tumor protein p73)
- IL21 (interleukin 21)
- COG2 (component of oligomeric golgi complex 2)
- ZZEF1 (zinc finger ZZ-type and EF-hand domain containing 1)
- DRP2 (dystrophin related protein 2)
- FOXI1 (forkhead box I1)
- ARID1B (AT-rich interaction domain 1B)
- EPRS1 (glutamyl-prolyl-tRNA synthetase 1)
- PDCD1 (programmed cell death 1)
- ARF4 (ARF GTPase 4)
- TOPBP1 (DNA topoisomerase II binding protein 1)
- IDH2 (isocitrate dehydrogenase (NADP(+)) 2)
- PSIP1 (PC4 and SRSF1 interacting protein 1)
- SULT1C4 (sulfotransferase family 1C member 4)
- LIPE (lipase E, hormone sensitive type)
- GTPBP3 (GTP binding protein 3, mitochondrial)
- ZNF79 (zinc finger protein 79)
- IMPG2 (interphotoreceptor matrix proteoglycan 2)
- SEMA5A (semaphorin 5A)
- STRN4 (striatin 4)
- RPS6KC1 (ribosomal protein S6 kinase C1)
- AP4S1 (adaptor related protein complex 4 subunit sigma 1)
- MAPK1 (mitogen-activated protein kinase 1)
- PIP4K2C (phosphatidylinositol-5-phosphate 4-kinase type 2 gamma)
- CWC22 (CWC22 spliceosome associated protein)
- STX1B (syntaxin 1B)
- COL11A1 (collagen type XI alpha 1 chain)
- MNT (MAX network transcriptional repressor)
- MLEC (malectin)
- ADAMTS1 (ADAM metallopeptidase with thrombospondin type 1 motif 1)
- HACL1 (2-hydroxyacyl-CoA lyase 1)
- NAA15 (N-alpha-acetyltransferase 15, NatA auxiliary subunit)
- FGD1 (FYVE, RhoGEF and PH domain containing 1)
- ZCCHC13 (zinc finger CCHC-type containing 13)
- BST1 (bone marrow stromal cell antigen 1)
- CASP8AP2 (caspase 8 associated protein 2)
- TAS1R2 (taste 1 receptor member 2)
- NDST3 (N-deacetylase and N-sulfotransferase 3)
- MUL1 (mitochondrial E3 ubiquitin protein ligase 1)
- SHBG (sex hormone binding globulin)
- CLSTN2 (calsyntenin 2)
- CLDN14 (claudin 14)
- CLCN1 (chloride voltage-gated channel 1)
- CENPU (centromere protein U)
- PPRC1 (PPARG related coactivator 1)
- TGIF1 (TGFB induced factor homeobox 1)
- TRIM36 (tripartite motif containing 36)
- GCLC (glutamate-cysteine ligase catalytic subunit)
- MEST (mesoderm specific transcript)
- GIT2 (GIT ArfGAP 2)
- CCL24 (C-C motif chemokine ligand 24)
- NIN (ninein)
- SGPP2 (sphingosine-1-phosphate phosphatase 2)
- CAMK4 (calcium/calmodulin dependent protein kinase IV)
- TCEA3 (transcription elongation factor A3)
- SLIT2 (slit guidance ligand 2)
- AGAP6 (ArfGAP with GTPase domain, ankyrin repeat and PH domain 6)

Gene set: HS766T-pancreas
